# PLAGL2 (PLAG1 like zinc finger 2)

Organism: Homo sapiens
Source: ChEA3 tissue library, brain
Content: genes co-expressed with the factor in samples of this tissue

Co-expressed genes (300):
RPL14, RPS2, RPL11, RPS17, CTB-63M22.1, RPS26, RP11-36C20.1, RPL10A, RP11-621K7.1, RPS13, RANBP1, RPL6, RPS8, RPSA, RPL12, TYMS, RPS21, RPS23, RPL36, AC006386.1, AC012005.1, RPL17, AC090498.1, BTF3, RPS10,
SNRPF, RPL7A, ZNF90, GATC, RPS6, RPL22, RPL24, RPL35A, RP11-452G18.2, ANP32B, SNRPD1, FAM110A, NACA, RPS12P5, RPS20, PCBP2, RPS12, RPL23, RPS16, YBX1, PTBP1, AC016739.2, RPL38, LRRC75A, RPL32,
LOC102724594, RPL23A, IGF2BP1, RP11-864N7.2, EIF5AL1, RAD9A, RPL17-C18orf32, ANAPC11, RAN, TMA7, RPLP2, RPL30, RPL12P38, HNRNPM, FBL, RPS7, RP11-314A20.1, RPL13, UBE2I, PABPC1, HINT1, RPL27, HMGN1, RPL19, AC018738.2,
RPS25, RPS18, AC010970.2, RPS4XP22, RPL35, RP1-107N3.2, RP11-397K18.1, OR4D7P, LA16C-2F2.5, RPL31, LSM4, RP11-338I24.1, AC151960.1, RANP9, MRPS36P2, RP4-630C24.1, RP11-265D20.1, RP11-536C10.21, FAU, CHEK2P5, RP11-160C18.4, BUB1P1, SNRPGP16, RP11-317O24.3, CSF2RBP1,
IGKV6D-41, AC017019.1, OR2A41P, RP11-138A23.1, IGLC4, KRTAP4-2, RP11-575M4.1, RP11-38O23.7, NUP210P2, AB019438.66, AC053503.2, RP11-864G5.8, CENPV, CT47A10, CT47A2, CT47A3, CT47A4, CT47A5, CT47A8, CT47A9, CTD-2206N4.1, LL22NC03-84E4.13, RP13-34L8.8, OR5H5P, RP11-864G5.7,
DEFB110, IGHVII-43-1D, RP5-891H21.1, RPL36AL, RP11-326A19.2, SSX14P, DBET, RP11-552J9.13, RPL23AP54, AC114755.2, RP11-539E17.3, CT476828.1, CT476828.10, CT476828.12, CT476828.13, CT476828.14, CT476828.16, CT476828.17, CT476828.18, CT476828.19, CT476828.2, CT476828.23, CT476828.24, CT476828.25, CT476828.3,
CT476828.4, CT476828.6, CT476828.9, MTND5P34, RBMY2UP, RP11-196I18.2, RP11-369K17.2, CTD-2008P7.7, RP11-1113L8.7, AC006445.1, AC009969.1, RP11-20E23.1, RP11-541G7.4, CTD-3051L14.14, LL22NC03-48A11.14, RP5-862K6.4, IGHVIII-47-1, RPL35AP12, MTND2P25, AC007967.4, IGHV3-37, IGLVVI-25-1, AC015818.6, USP9YP15, AC009237.6,
RP11-485B17.3, IGLVVI-22-1, RP11-111E14.2, ZNF736P4Y, LCE3E, RP11-467N20.11, RP11-147B8.3, RP5-1014O16.9, RP11-1437A8.2, USP9YP17, RFPL4AP5, AC005042.1, AC006499.9, AC008622.1, AC010518.2, AC011380.1, AC012363.1, AC016734.1, AC022210.1, AC026449.1, AC055866.1, AC063956.1, AC063956.2, AC069499.1, AC073130.2,
AC098784.1, AC104581.1, AC105009.1, AL135842.1, AL138751.1, AL158839.1, AL162426.1, AL356135.1, AP001888.1, CH17-184J24.5, CR759815.1, CR847794.1, CT476828.15, CT476828.7, CT476828.8, GU182339.12, GU182339.6, GU182343.5, GU182347.12, GU182352.6, GU182354.3, GU182354.5, GU182358.3, IGHD1-1, IGHD1-14,
IGHD1-20, IGHD1-26, IGHD1-7, IGHD1OR15-1A, IGHD1OR15-1B, IGHD2-15, IGHD2-2, IGHD2-21, IGHD2-8, IGHD3-16, IGHD3-22, IGHD3-3, IGHD3-9, IGHD4-11, IGHD4-17, IGHD4-23, IGHD4-4, IGHD4OR15-4A, IGHD4OR15-4B, IGHD5-12, IGHD5-18, IGHD5-24, IGHD5-5, IGHD5OR15-5A, IGHD5OR15-5B,
IGHD6-13, IGHD6-19, IGHD6-25, IGHD6-6, IGHD7-27, IGHVIII-22-2, MICG, NMTRS-TGA3-1, RP1-66C13.2, RP11-145M9.2, RP11-157B13.10, RP11-324E6.8, RP11-467N20.8, RP4-655C5.7, RP6-166C19.18, RP6-166C19.23, TEX28P1, TEX28P2, TRBD1, TRDD1, TRDD2, TRDD3, USP9YP24, VN1R105P, WI2-1043J20.1,
XXBAC-BCX105G6.11, ZNF736P12Y, GU182353.5, GU182355.5, IGHJ1P, ELOCP12, ELOCP6, IGHD2OR15-2A, IGHD2OR15-2B, IGLV3-30, RP11-359P14.3, IGLJ4, RP5-901A4.5, RP11-413N13.1, GU182360.3, RFPL4AP7, RP11-395E19.5, REXO1L9P, CH17-184J24.3, CH17-184J24.4, CH17-220P3.1, CH17-220P3.2, CH17-220P3.3, TAAR7P, RP11-586K12.7
